# PPM1D

Organism: Homo sapiens
Source: miEAA, miRTarBase mature

microRNAs (46):
hsa-miR-1228-3p hsa-miR-1273h-5p hsa-miR-138-5p hsa-miR-145-5p hsa-miR-149-3p hsa-miR-153-3p hsa-miR-15b-5p hsa-miR-16-5p hsa-miR-203a-3p hsa-miR-217-5p hsa-miR-24-3p hsa-miR-26b-5p hsa-miR-29a-3p hsa-miR-29c-3p hsa-miR-30b-3p hsa-miR-30c-1-3p hsa-miR-30c-2-3p hsa-miR-3122 hsa-miR-3135a hsa-miR-342-3p hsa-miR-3689a-3p hsa-miR-3689b-3p hsa-miR-3689c hsa-miR-383-3p hsa-miR-3913-5p
hsa-miR-3929 hsa-miR-4284 hsa-miR-4478 hsa-miR-450a-1-3p hsa-miR-4687-5p hsa-miR-4712-5p hsa-miR-4728-5p hsa-miR-4746-3p hsa-miR-593-5p hsa-miR-645 hsa-miR-6513-5p hsa-miR-6779-5p hsa-miR-6780a-5p hsa-miR-6785-5p hsa-miR-6788-5p hsa-miR-6799-5p hsa-miR-6883-5p hsa-miR-7106-5p hsa-miR-770-5p hsa-miR-7977 hsa-miR-887-5p
